Organism: Sus scrofa
Source: Gene Ontology annotations
Aspect: molecular function
Evidence codes: IBA biological aspect of ancestor; IEA electronic annotation

Genes annotated directly (4):
- IL12B (interleukin 12B): enables, IBA
- JAK2 (Janus kinase 2): enables, IEA
- IL12A (interleukin 12A): enables, IEA; IBA
- IL23R: contributes to, IBA; IEA

GO term: interleukin-12 receptor binding
Binding to an interleukin-12 receptor.
Identifier: GO:0005143
Parent terms: is a cytokine receptor binding; is a growth factor receptor binding
